Jalili syndrome
Rattus norvegicus, Rat Genome Database disease ontology annotations

A syndrome characterized by amelogenesis imperfecta and cone-rod retinal dystrophy that has material basis in homozygous or compound heterozygous mutation in CNNM4 on chromosome 2q11.2.

Identifier: DOID:0111404
Synonyms: cone rod dystrophy-amelogenesis imperfecta; cone rod dystrophy-amelogenesis imperfecta syndrome; cone-rod dystrophy and amelogenesis imperfecta
Parent terms: is a cone-rod dystrophy; is a autosomal recessive disease; is a retinitis pigmentosa; is a amelogenesis imperfecta; is a syndrome
Evidence codes: ISO sequence orthology

Genes annotated directly (1):
- Cnnm4 (cyclin and CBS domain divalent metal cation transport mediator 4): ISO from OMIM; ISO from ClinVar PMID:19200525
